Organism: Homo sapiens
Source: Enrichr library DisGeNET
Set type: genes associated with a disease
Resource: https://www.disgenet.org

Genes (31):
- SLC4A1 (solute carrier family 4 member 1 (Diego blood group))
- UGT1A9 (UDP glucuronosyltransferase family 1 member A9)
- LBR (lamin B receptor)
- KCNN4 (potassium calcium-activated channel subfamily N member 4)
- TRMU (tRNA mitochondrial 2-thiouridylase)
- UGT1A3 (UDP glucuronosyltransferase family 1 member A3)
- STOM (stomatin)
- SPTB (spectrin beta, erythrocytic)
- HSD3B7 (hydroxy-delta-5-steroid dehydrogenase, 3 beta- and steroid delta-isomerase 7)
- UGT1A10 (UDP glucuronosyltransferase family 1 member A10)
- KLF1 (KLF transcription factor 1)
- UGT1A4 (UDP glucuronosyltransferase family 1 member A4)
- PAX8 (paired box 8)
- SLC25A13 (solute carrier family 25 member 13)
- PEX19 (peroxisomal biogenesis factor 19)
- ALDOB (aldolase, fructose-bisphosphate B)
- UGT1A6 (UDP glucuronosyltransferase family 1 member A6)
- AKR1D1 (aldo-keto reductase family 1 member D1)
- ADK (adenosine kinase)
- ANK1 (ankyrin 1)
- RHAG (Rh associated glycoprotein)
- UGT1A8 (UDP glucuronosyltransferase family 1 member A8)
- RFX6 (regulatory factor X6)
- UGT1A1 (UDP glucuronosyltransferase family 1 member A1)
- KIF23 (kinesin family member 23)
- DGUOK (deoxyguanosine kinase)
- F12 (coagulation factor XII)
- UGT1A7 (UDP glucuronosyltransferase family 1 member A7)
- UGT1A5 (UDP glucuronosyltransferase family 1 member A5)
- HK1 (hexokinase 1)
- AMACR (alpha-methylacyl-CoA racemase)

Gene set: Increased bilirubin level (finding)
